Organism: Homo sapiens
Source: Harmonizome dataset Reactome Pathways
Set type: pathway
Association: protein-pathway associations from curated pathways
Measurement: association by literature curation

Genes (9):
SLC8A2, SLC24A2, SLC24A5, SLC24A3, SLC24A4, SLC24A1, SLC8B1, SLC8A3, SLC8A1

Set: Sodium/Calcium exchangers
Link: http://www.reactome.org/PathwayBrowser/#/R-HSA-425561
